Organism: Homo sapiens
Source: Rat Genome Database disease ontology annotations
Evidence codes: EXP inferred from experiment; IAGP association of genotype and phenotype; ISO sequence orthology

Genes annotated directly (4):
- B2M (beta-2-microglobulin): EXP from CTD PMID:21793797
- TLR9 (toll like receptor 9): ISO PMID:23467932
- CD40 (CD40 molecule): IAGP PMID:11675497
- AICDA (activation induced cytidine deaminase): IAGP PMID:15372234; IAGP PMID:17553565 | onset, IAGP PMID:11112359 | susceptibility, IAGP PMID:11007475

Further genes annotated to more specific terms (11):
NEFH, MMAB, HMGCR, CRP, TNF, MVK, MYD88, CTLA4, UNG, IL1A, IL1RN

Disease: Hypergammaglobulinemia
An excess of GAMMA-GLOBULINS in the serum due to chronic infections or PARAPROTEINEMIAS.
Identifier: DOID:9005358
Synonyms: Hypergammaglobulinemia; Hypergammaglobulinemias; Hyperimmunoglobulinemia; Hyperimmunoglobulinemias
Parent terms: is a blood protein disease; is a Signs and Symptoms; is a Immunoproliferative Disorders
Child terms with annotated genes: mevalonic aciduria (5); immunodeficiency with hyper-IgM type 2 (1); immunodeficiency with hyper IgM type 5 (1); monoclonal gammopathy of uncertain significance (5)
